Relations of Homo sapiens SNORD6 in curated interaction databases, through Pathway Commons

SNORD6 interacts with TNIP2 (BioGRID) [PMID 27609421].